GO term: ATP:ADP antiporter activity
Species: Bos taurus
Database: Gene Ontology annotations
Description: Catalysis of the reaction: ATP(out) + ADP(in) = ATP(in) + ADP(out).
Identifier: GO:0005471
Synonyms: adenine nucleotide translocase; ADP/ATP carrier protein; ADP/ATP translocase; ATP/ADP exchange; ATP/ADP exchanger
Parent terms: is a ATP transmembrane transporter activity; is a ADP transmembrane transporter activity; is a antiporter activity
Aspect: molecular function
Evidence codes: IBA biological aspect of ancestor; IEA electronic annotation; ISS sequence or structural similarity

Genes annotated directly (5):
- A0A3Q1ME66: enables, IEA; IBA
- SLC25A31 (solute carrier family 25 member 31): enables, IEA; IBA; ISS
- SLC25A4 (solute carrier family 25 member 4): enables, IEA; ISS; IBA
- SLC25A5 (solute carrier family 25 member 5): enables, IEA; ISS; IBA
- SLC25A6 (solute carrier family 25 member 6): enables, IEA; IBA; ISS
